Gene set: acylglycerol catabolic process
Species: Homo sapiens
Database: Harmonizome dataset GO Biological Process Annotations
Description: The chemical reactions and pathways resulting in the breakdown of acylglycerol, any mono-, di- or triester of glycerol with (one or more) fatty acids. (Gene Ontology, GO_0046464)
Link: http://amigo.geneontology.org/amigo/term/GO:0046464
Set type: biological process
Association: gene-biological process associations from curated gene annotations
Measurement: association by literature curation

Genes (24):
- ABHD12 (abhydrolase domain containing 12, lysophospholipase)
- ABHD5 (abhydrolase domain containing 5, lysophosphatidic acid acyltransferase)
- ABHD6 (abhydrolase domain containing 6, acylglycerol lipase)
- APOA2 (apolipoprotein A2)
- APOA5 (apolipoprotein A5)
- APOB (apolipoprotein B)
- APOC3 (apolipoprotein C3)
- APOE (apolipoprotein E)
- CPS1 (carbamoyl-phosphate synthase 1)
- DAGLA (diacylglycerol lipase alpha)
- FABP4 (fatty acid binding protein 4)
- LIPC (lipase C, hepatic type)
- LIPE (lipase E, hormone sensitive type)
- LPL (lipoprotein lipase)
- MGLL (monoglyceride lipase)
- PLIN1 (perilipin 1)
- PNPLA2 (patatin like domain 2, triacylglycerol lipase)
- PNPLA3 (patatin like domain 3, 1-acylglycerol-3-phosphate O-acyltransferase)
- PPP1CA (protein phosphatase 1 catalytic subunit alpha)
- PPP1CB (protein phosphatase 1 catalytic subunit beta)
- PPP1CC (protein phosphatase 1 catalytic subunit gamma)
- PRKACA (protein kinase cAMP-activated catalytic subunit alpha)
- PRKACB (protein kinase cAMP-activated catalytic subunit beta)
- PRKACG (protein kinase cAMP-activated catalytic subunit gamma)
